Organism: Homo sapiens
Source: Probes & Drugs

Targets (11):
- ALDH1A1 (aldehyde dehydrogenase 1 family member A1): biochemical pActivity 4.8
- FTL (ferritin light chain): biochemical pActivity 5.5
- HPGD (15-hydroxyprostaglandin dehydrogenase): biochemical pActivity 4.65
- KDM4E (lysine demethylase 4E): biochemical pActivity 4.45
- KMT2A (lysine methyltransferase 2A): biochemical pActivity 4.75
- MEN1 (menin 1): biochemical pActivity 4.75
- NPSR1 (neuropeptide S receptor 1): biochemical pActivity 5.1
- OPRD1 (opioid receptor delta 1): cellular pActivity 5.34
- OPRM1 (opioid receptor mu 1): cellular pActivity 5.34
- POLB (DNA polymerase beta): biochemical pActivity 4.2
- RECQL (RecQ like helicase): biochemical pActivity 5.25

Compound: PD233753
